GO term: RNA-templated DNA biosynthetic process
Species: Mus musculus
Database: Gene Ontology annotations
Description: A DNA biosynthetic process that uses RNA as a template for RNA-dependent DNA polymerases (e.g. reverse transcriptase) that synthesize the new strand.
Identifier: GO:0006278
Synonyms: RNA-dependent DNA biosynthetic process
Parent terms: is a DNA biosynthetic process
Child terms with annotated genes: telomere maintenance via telomerase (17)
Aspect: biological process
Evidence codes: IEA electronic annotation; ISO sequence orthology

Genes annotated directly (4):
- Polq (polymerase (DNA directed), theta): involved in, IEA
- Tep1 (telomerase associated protein 1): involved in, IEA
- Terf2 (telomeric repeat binding factor 2): involved in, IEA
- Tert (telomerase reverse transcriptase): involved in, IEA; ISO

Further genes annotated to more specific terms (16):
- Gar1 (GAR1 ribonucleoprotein)
- Rpa1 (replication protein A1)
- Xrcc5 (X-ray repair complementing 5)
- Terf1 (telomeric repeat binding factor 1)
- Ptges3 (prostaglandin E synthase 3)
- Wrap53 (WD repeat containing, antisense to Trp53)
- Dkc1 (dyskeratosis congenita 1, dyskerin)
- Rad50 (RAD50 double strand break repair protein)
- Pinx1 (PIN2/TERF1 interacting, telomerase inhibitor 1)
- Pot1b (protection of telomeres 1B)
- Hmbox1 (homeobox containing 1)
- Nhp2 (NHP2 ribonucleoprotein)
- Acd (adrenocortical dysplasia)
- Pot1a (protection of telomeres 1A)
- Nop10 (NOP10 ribonucleoprotein)
- Terc (telomerase RNA component)
